GO term: cellular detoxification
Species: Saccharomyces cerevisiae S288C
Database: Gene Ontology annotations
Description: Any process carried out at the cellular level that reduces or removes the toxicity of a toxic substance. These may include transport of the toxic substance away from sensitive areas and to compartments or complexes whose purpose is sequestration of the toxic substance.
Identifier: GO:1990748
Parent terms: is a cellular process; is a detoxification; part of cellular response to toxic substance
Child terms with annotated genes: cellular detoxification of nitrogen compound (1); cellular oxidant detoxification (31); toxic metabolite repair (1); cellular detoxification of aldehyde (11); cellular detoxification of fluoride (2)
Aspect: biological process
Evidence codes: IMP mutant phenotype

Genes annotated directly (1):
- SOD1 (superoxide dismutase SOD1): involved in, IMP (has input sulfide; has output sulfate) PMID:36630448

Further genes annotated to more specific terms (45):
GRX7, GRX8, MRP1, CCP1, PHO13, PRX1, TSA1, YJL068C, GLO1, RSM26, GRX1, GRX6, GTT1, SOD2, TSA2, TRR2, GPX2, ECM4, HSP32, GPX1, CCS1, GTO1, FEX2, HSP33, GLO2,
CTT1, CUP1-1, GRX2, HYR1, GLR1, AHP1, SRX1, GLO4, CUP1-2, URE2, FEX1, HPA3, OSI1, HSP31, FDH1, TRR1, SNO4, CTA1, DOT5, SFA1
